Organism: Homo sapiens
Source: GenCC gene-disease validity submissions

Genes (7):
- TUBA1A (tubulin alpha 1a): strong (autosomal dominant, PanelApp Australia) PMID:21403111 PMID:30677308; supportive (autosomal dominant, Orphanet) PMID:33649541
- TUBB3 (tubulin beta 3 class III): supportive (autosomal dominant, Orphanet) PMID:20301522
- KIF21A (kinesin family member 21A): definitive (autosomal dominant, ClinGen) PMID:14595441 PMID:15223798; supportive (autosomal dominant, Orphanet) PMID:20301522
- GRHL2 (grainyhead like transcription factor 2): limited (unknown, Genomics England PanelApp)
- PHOX2A (paired like homeobox 2A): supportive (autosomal dominant, Orphanet) PMID:20301522
- TUBB2B (tubulin beta 2B class IIb): limited (autosomal dominant, Genomics England PanelApp); supportive (autosomal dominant, Orphanet) PMID:23001566
- COL25A1 (collagen type XXV alpha 1 chain): supportive (autosomal dominant, Orphanet) PMID:25500261

Disease: congenital fibrosis of extraocular muscles
Identifier: MONDO:0007614
